# positive regulation of heart growth

Organism: Macaca mulatta
Source: Gene Ontology annotations
Aspect: biological process
Evidence codes: IEA electronic annotation

Any process that increases the rate or extent of heart growth. Heart growth is the increase in size or mass of the heart.

Genes annotated directly (2):
- PROX1 (prospero homeobox 1): involved in, IEA
- ACACB (acetyl-CoA carboxylase beta): involved in, IEA

Further genes annotated to more specific terms (12):
- BMP10 (bone morphogenetic protein 10)
- BMPR1A (bone morphogenetic protein receptor type 1A)
- EDN1 (endothelin 1)
- ERBB4 (erb-b2 receptor tyrosine kinase 4)
- GLI1 (GLI family zinc finger 1)
- IGF1 (insulin like growth factor 1)
- NOTCH1 (notch receptor 1)
- RBPJ (recombination signal binding protein for immunoglobulin kappa J region)
- TBX2 (T-box transcription factor 2)
- TBX20 (T-box transcription factor 20)
- YAP1 (Yes1 associated transcriptional regulator)
- ZFPM2 (zinc finger protein, FOG family member 2)

Identifier: GO:0060421
Parent terms: is a positive regulation of organ growth; is a regulation of heart growth
Regulates: positively regulates heart growth
Child terms with annotated genes: positive regulation of cardiac muscle tissue growth (12)
